GO term: protein-N-terminal asparagine amidohydrolase activity
Species: Xenopus tropicalis
Database: Gene Ontology annotations
Description: Catalysis of the reaction: N-terminal L-asparaginyl-[protein] + H+ + H2O = N-terminal L-aspartyl-[protein] + NH4+. This reaction is the deamidation of an N-terminal asparagine residue in a peptide or protein.
Identifier: GO:0008418
Parent terms: is a protein asparagine deamidase activity
Aspect: molecular function
Evidence codes: IBA biological aspect of ancestor; IEA electronic annotation

Genes annotated directly (2):
- ntaq1 (N-terminal glutamine amidase 1): enables, IEA
- ntan1 (N-terminal asparagine amidase): enables, IEA; IBA
